Disease: holoprosencephaly 11
Species: Mus musculus
Database: Rat Genome Database disease ontology annotations
Description: A holoprosencephaly that has material basis in heterozygous mutation in the CDON gene on chromosome 11q24.
Identifier: DOID:0110877
Synonyms: CDON-RELATED CONDITION; HPE11
Parent terms: is a autosomal dominant disease; is a holoprosencephaly
Evidence codes: IAGP association of genotype and phenotype; ISO sequence orthology

Genes annotated directly (1):
- Cdon (cell adhesion associated, oncogene regulated): IAGP from MouseDO; ISO from OMIM; ISO from ClinVar PMID:16199547
